Organism: Rattus norvegicus
Source: Gene Ontology annotations
Aspect: cellular component
Evidence codes: IBA biological aspect of ancestor; IEA electronic annotation; ISO sequence orthology; ISS sequence or structural similarity

Genes annotated directly (5):
- Baz2a (bromodomain adjacent to zinc finger domain, 2A): located in, ISO
- Nop53 (NOP53 ribosome biogenesis factor): colocalizes with, IEA | located in, ISO
- Rrp8 (ribosomal RNA processing 8): located in, ISS; ISO
- Sirt1 (sirtuin 1): is active in, IBA | located in, ISO
- Suv39h1 (SUV39H1 histone lysine methyltransferase): located in, ISO

GO term: rDNA heterochromatin
A region of heterochromatin located at the rDNA repeats in a chromosome.
Identifier: GO:0033553
Synonyms: ribosomal DNA heterochromatin
Parent terms: is a heterochromatin
